Mycobacterium marinum M: curated Gene Ontology annotations
Source: UniProt-GOA
Evidence codes: EXP inferred from experiment; IDA direct assay; IMP mutant phenotype; ISS sequence or structural similarity

cell surface (cellular component, GO:0009986)
- pecA (PE cleavage protein A): located in, EXP PMID:31662454

cytoplasm (cellular component, GO:0005737)
- espG5 (ESX-5 secretion-associated protein EspG5): located in, EXP PMID:22925462; located in, EXP PMID:22843727
- eccA5 (ESX-5 secretion system protein EccA5): located in, EXP PMID:22925462
- espG1 (ESX-1 secretion-associated protein EspG1): located in, ISS

extracellular region (cellular component, GO:0005576)
- pecA: located in, EXP PMID:19602152
- PPE10 (PPE family protein PPE10): located in, EXP PMID:27280885
- esxM (ESAT-6-like protein EsxM): located in, EXP PMID:36356582
- espB (ESX-1 secretion-associated protein EspB): located in, EXP PMID:17908204

plasma membrane (cellular component, GO:0005886)
- eccB5 (ESX-5 secretion system ATPase EccB5): located in, EXP PMID:22925462
- eccE5 (ESX-5 secretion system protein EccE5): located in, EXP PMID:22925462
- eccD5 (ESX-5 secretion system protein EccD5): located in, EXP PMID:22925462
- eccC5 (ESX-5 secretion system protein EccC5): located in, EXP PMID:22925462

polyketide synthase complex (cellular component, GO:0034081)
- pks15/1 (Phenolphthiocerol synthesis polyketide synthase type I Pks15/1): part of, IDA PMID:19799378

Actinobacterium-type cell wall biogenesis (biological process, GO:0071766)
- fadD29 (4-hydroxyphenylalkanoate adenylyltransferase): involved in, ISS
- fadD22 (p-hydroxybenzoic acid--AMP ligase FadD22): involved in, IMP PMID:18158259
- pks15/1: involved in, IDA PMID:19799378

carbohydrate phosphorylation (biological process, GO:0046835)
- mak (Maltokinase): involved in, ISS

lipid biosynthetic process (biological process, GO:0008610)
- fadD29: involved in, ISS
- fadD22: involved in, IMP PMID:18158259
- fadD26 (Long-chain-fatty-acid--AMP ligase FadD26): involved in, ISS
- pks15/1: involved in, IDA PMID:19799378

trehalose biosynthetic process (biological process, GO:0005992)
- mak: involved in, ISS

alpha,alpha-trehalose-phosphate synthase (GDP-forming) activity (molecular function, GO:0047260)
- otsA (Trehalose-6-phosphate synthase): enables, ISS

alpha,alpha-trehalose-phosphate synthase (UDP-forming) activity (molecular function, GO:0003825)
- otsA: enables, ISS

cytokinin riboside 5'-monophosphate phosphoribohydrolase activity (molecular function, GO:0102682)
- MMAR_4233 (Cytokinin riboside 5'-monophosphate phosphoribohydrolase): enables, ISS

fatty acyl-CoA hydrolase activity (molecular function, GO:0047617)
- tesA (Thioesterase TesA): enables, ISS

ligase activity (molecular function, GO:0016874)
- fadD22: enables, IMP PMID:18158259

long-chain fatty acid [acyl-carrier-protein] ligase activity (molecular function, GO:0008922)
- fadD32 (Long-chain-fatty-acid--AMP ligase FadD32): enables, ISS

long-chain fatty acid-CoA ligase activity (molecular function, GO:0004467)
- fadD17 (Medium/long-chain-fatty-acid--CoA ligase FadD17): enables, ISS
- fadD15 (Long-chain-fatty-acid--CoA ligase FadD15): enables, ISS
- fadD19 (Medium/long-chain-fatty-acid--CoA/3-oxocholest-4-en-26-oate--CoA ligase): enables, ISS

medium-chain fatty acid-CoA ligase activity (molecular function, GO:0031956)
- fadD17: enables, ISS
- fadD19: enables, ISS

protein homodimerization activity (molecular function, GO:0042803)
- pheA (Prephenate dehydratase): enables, ISS
